Organism: Sus scrofa
Source: miEAA, miRBase Cluster precursor

microRNAs (2):
ssc-mir-194b, ssc-mir-215

microRNA set: chr10 11786567 11786948
